# PD085873

Organism: Homo sapiens
Source: Probes & Drugs

Targets (20):
- ALK (ALK receptor tyrosine kinase): biochemical pActivity 5.64
- EGFR (epidermal growth factor receptor): biochemical pActivity 9.07; cellular pActivity 6.4
- ERBB2 (erb-b2 receptor tyrosine kinase 2): biochemical pActivity 7.22
- ERBB4 (erb-b2 receptor tyrosine kinase 4): biochemical pActivity 7.52
- JAK1 (Janus kinase 1): biochemical pActivity 5.48
- JAK2 (Janus kinase 2): biochemical pActivity 5.92
- JAK3 (Janus kinase 3): biochemical pActivity 5.58
- KARS1 (lysyl-tRNA synthetase 1): biochemical pActivity 6.14
- KDR (kinase insert domain receptor): biochemical pActivity 7.93
- KIT (KIT proto-oncogene, receptor tyrosine kinase): biochemical pActivity 6.27
- MAPK14 (mitogen-activated protein kinase 14): biochemical pActivity 6.64
- MAPK9 (mitogen-activated protein kinase 9): biochemical pActivity 5.82
- MET (MET proto-oncogene, receptor tyrosine kinase): biochemical pActivity 5.19
- MKNK1 (MAPK interacting serine/threonine kinase 1): biochemical pActivity 5.17
- MKNK2 (MAPK interacting serine/threonine kinase 2): biochemical pActivity 5.5
- PKN1 (protein kinase N1): biochemical pActivity 5.21
- PRKCA (protein kinase C alpha): biochemical pActivity 5.17
- PRKCQ (protein kinase C theta): biochemical pActivity 5.44
- SRC (SRC proto-oncogene, non-receptor tyrosine kinase): biochemical pActivity 6.54
- TYK2 (tyrosine kinase 2): biochemical pActivity 5.17
